# proline biosynthesis II (from arginine)

Organism: Mus musculus
Source: MouseCyc, ConsensusPathDB

Genes (5):
- Oat (ornithine aminotransferase)
- Pycr3 (pyrroline-5-carboxylate reductase 3)
- Otc (ornithine transcarbamylase)
- Pycr1 (pyrroline-5-carboxylate reductase 1)
- Pycr2 (pyrroline-5-carboxylate reductase family, member 2)
